Organism: Caenorhabditis elegans
Source: Alliance of Genome Resources disease annotations
Evidence codes: IEA electronic annotation

Associated genes (19):
- pgp-5 (P-GlycoProtein related): marker via orthology, IEA based on ABCB1 (Hsa)
- pgp-14 (P-glycoprotein 14): marker via orthology, IEA based on ABCB1 (Hsa)
- ver-1 (Protein ver-1): implicated via orthology, IEA based on PDGFRA (Hsa)
- mlt-7 (Peroxidase mlt-7 light chain): implicated via orthology, IEA based on EPX (Hsa)
- pgp-2 (ABC-type xenobiotic transporter): marker via orthology, IEA based on ABCB1 (Hsa)
- npr-8 (G-protein coupled receptors family 1 profile domain-containing protein;putative G-protein coupled receptor npr-8): implicated via orthology, IEA based on Npy5r (Rno)
- pgp-6 (P-GlycoProtein related): marker via orthology, IEA based on ABCB1 (Hsa)
- skpo-1 (Peroxidase skpo-1): implicated via orthology, IEA based on EPX (Hsa)
- pgp-4 (P-GlycoProtein related): marker via orthology, IEA based on ABCB1 (Hsa)
- skpo-2 (peroxidase): implicated via orthology, IEA based on EPX (Hsa)
- pgp-12 (P-GlycoProtein related): marker via orthology, IEA based on ABCB1 (Hsa)
- pgp-9 (P-GlycoProtein related): marker via orthology, IEA based on ABCB1 (Hsa)
- pgp-1 (Multidrug resistance protein pgp-1): marker via orthology, IEA based on ABCB1 (Hsa)
- fipp-1 (Pre-mRNA polyadenylation factor Fip1 domain-containing protein): implicated via orthology, IEA based on FIP1L1 (Hsa)
- ZK418.5 (BOS complex subunit TMEM147): implicated via orthology, IEA based on TMEM147 (Hsa)
- pgp-7 (P-GlycoProtein related): marker via orthology, IEA based on ABCB1 (Hsa)
- pat-2 (Integrin alpha pat-2): implicated via orthology, IEA based on Itga4 (Rno)
- pgp-8 (P-GlycoProtein related): marker via orthology, IEA based on ABCB1 (Hsa)
- pgp-3 (Multidrug resistance protein pgp-3): marker via orthology, IEA based on ABCB1 (Hsa)

Further genes annotated to more specific terms (219):
abl-1 acn-1 adm-2 aipl-1 apb-3 arx-3 bcl-11 bet-1 blmp-1 C01G5.5 C07D8.6 C27C7.5 C28G1.6 C45B11.6 C56G3.2 cec-1 ced-9 chil-11 chil-13 chil-15 chil-17 chil-18 chil-2 chil-23 chil-24
chil-8 cht-1 cku-80 clp-1 clp-3 clp-4 clp-6 clp-7 copz-1 crt-1 csb-1 cyd-1 cyp-13A1 cyp-13A10 cyp-13A11 cyp-13A12 cyp-13A2 cyp-13A3 cyp-13A4 cyp-13A5 cyp-13A6 cyp-13A7 cyp-13A8 cyp-13B1 cyp-13B2
cyp-14A2 cyp-14A3 cyp-14A5 cyp-23A1 cyp-25A3 cyp-25A4 cyp-33A1 cyp-33B1 cyp-33C1 cyp-33C11 cyp-33C12 cyp-33C2 cyp-33C3 cyp-33C4 cyp-33C5 cyp-33C6 cyp-33C7 cyp-33C8 cyp-33C9 cyp-33D1 cyp-33D3 cyp-33E1 cyp-33E2 cyp-34A1 cyp-34A10
cyp-34A2 cyp-34A5 cyp-34A6 cyp-34A7 cyp-34A8 cyp-34A9 cyp-35A1 cyp-35A2 cyp-35A3 cyp-35A4 cyp-35A5 cyp-35B1 cyp-35B2 cyp-35B3 cyp-35C1 cyp-35D1 cyp-36A1 dach-1 dcr-1 dhcr-7 dis-3 dkc-1 dpyd-1 elt-1 ensh-1
ercc-1 exc-14 exc-15 exos-2 F11E6.8 F15E6.6 F21D5.7 F21G4.1 F35A5.1 F43C11.8 F46A8.4 F46A8.5 F46A8.8 F46H5.4 F49F1.10 F49F1.18 F49F1.9 F53F1.2 F53H4.6 F56A4.3 F56A4.4 F59F5.3 gad-3 glp-1 gpx-3
gpx-4 gpx-5 gsa-1 gst-1 gst-10 gst-23 gst-25 gst-41 hap-1 hxk-2 hxk-3 K05C4.2 let-60 let-754 lig-4 lin-12 maf-1 malt-1 mec-6 mes-2 metr-1 mlt-11 mrp-1 mrp-2 mrp-7
mthf-1 mtrr-1 nhl-2 nono-1 npp-9 ost-1 pag-3 pat-3 pbs-2 pdcd-2 pold-1 poml-2 poml-3 poml-4 ragc-1 rcs-1 rgef-1 sax-3 sdn-1 sec-61.A sli-1 sod-2 sod-3 spe-5 srpa-68
sta-1 T14G8.3 T24H7.2 tag-290 trt-1 tyms-1 ugt-37 ugt-39 ugt-40 ugt-41 ugt-42 ugt-52 ugt-61 ugt-62 unc-112 unc-78 vav-1 ver-4 vha-12 vps-45 W01A11.1 W01C8.5 wdfy-3 wht-1 wht-2
wht-4 wht-5 wht-6 wht-8 wip-1 wshc-4 xdh-1 xpd-1 Y32F6B.1 Y37E11AM.3 Y45G12C.3 Y55F3BR.2 ZC443.1 ZK1240.1 ZK1240.2 ZK1240.3 ZK1240.9 ZK686.3 ztf-16

Disease: leukocyte disease
A hematopoietic system disease that is located in white blood cells.
Identifier: DOID:9500
Synonyms: leukocyte disorder; leukocyte disorders
Parent terms: is a hematopoietic system disease
Child terms with annotated genes: aggressive NK-cell leukemia (1); leukostasis (1); phagocyte bactericidal dysfunction (3); mastocytosis (3); leukopenia (116); leukocyte adhesion deficiency (3); B-cell lymphoma (168); infectious mononucleosis (4); Leukocytosis (1); Eosinophilia (48); Pelger-Huet anomaly (1)
